RBM27
Homo sapiens, Harmonizome dataset Pathway Commons Protein-Protein Interactions

RNA binding motif protein 27.  (NCBI Entrez Gene Database, 54439)

Link: http://www.ncbi.nlm.nih.gov/gene/54439
Set type: interacting protein
Association: protein-protein associations from low-throughput or high-throughput protein-protein interaction data
Measurement: association by data aggregation

Genes (601):
ANXA2, IGF2BP1, RFC4, HNRNPA2B1, ATAD3A, ATP5PB, ZC3HAV1, POLD1, HSPA8, SFPQ, HNRNPUL2, UBAP2L, SF3B3, FBL, EEF1E1, YTHDF2, LDHB, DDX55, TSLIG3A, SDAD1, ATP5F1D, RSL1D1, ATIC, HNRNPU, TAF15,
SART1, PTBP3, ZFP91, DDX47, SRSF1, EIF2S1, USP10, POLR1G, ELAVL1, POLR2I, SNRPD2, CWF19L2, DDX17, KARS1, HSPA1B, USP7, UBA52, DDX54, RPP38, SRSF11, CSTF3, PRRC2C, PPP1CA, AP2M1, PCBP2,
DDX6, PNO1, TRA2B, ANKRD30B, EIF3B, PRPF6, EIF3G, H1-2, PRMT1, DBR1, LIN7C, DPY30, TBL2, ERH, NELFB, RBM14, DDX21, POLR2E, C19orf53, CPSF3, TUBB, PNN, TMEM214, KCTD12, PABPC4,
PEG10, HEXIM1, MRPL40, MTHFD1L, MRPS23, RPS26, RPS25, MRPS34, MARCKS, LAD1, LSM14B, TIA1, MPHOSPH10, RPS21, PNPLA6, FMR1, MRPS7, CAVIN1, TUFM, RPLP2, CKAP4, POLR2D, RPL21, NOB1, AIMP1,
ASF1B, DAP3, SRP9, S100A10, LUC7L2, CSTF1, ZC3H15, CTNND1, DECR2, KPNB1, SNRNP70, TFAM, RPSA, GTF2B, EIF3E, EIF3M, RFC1, KCNAB1, MRPS35, RPS15, CDC5L, RPA2, FUBP3, ATXN2L, RNASEH1,
CDC42, YBX1, MOGS, LUC7L, LSM4, MRPS14, EIF3F, U2AF2, BPIFC, MPO, HNRNPF, PUF60, LSM2, BCLAF1, QARS, LIG3, SRRT, RPA3, RPL31, NOP16, API5, EFTUD2, AQR, RPL10, TSLIG3B,
NUCLEOLIN, SEPTIN7, CDK2, MRPS18C, CRYBG1, CFAP410, SRSF6, POLRMT, HNRNPLL, COL17A1, LSM7, EPB41L2, NARS1, EIF3K, SNRPD1, NAT10, NOA1, MRPS28, XRN2, RFC2, DRG1, RARS2, LSM12, RBM39, XRCC6,
PTCD1, ZC3H11A, SUB1, RARS1, H1-0, CHERP, NSRP1, EHHADH, NXF1, PRPF8, KPNA2, HNRNPA3, AHNAK, HNRNPL, ILF2, RPS13, RPL5, LRRC59, SMARCAL1, MTDH, RPL18, WDR6, BYSL, EIF3C, RPS17,
ATP5F1C, YWHAE, KHSRP, MRPL48, SSB, DDX23, IARS1, RPS14, TAGLN, ASF1A, POLR2A, NPLOC4, POLD2, H3-3A, LARP1, RPS9, RTCB, SUPT5H, POP1, RPL37, SLC1A3, HPSE, KIFC1, DKC1, CSDE1,
RBM10, ALYREF, LARS1, RPL19, SF3A3, SEPTIN2, RPS8, SRP14, EPB41L5, KCNAB2, ASCC3, ADD1, PRRC2A, SGPL1, TMPO, TXN, HNRNPC, RPS2, POLDIP3, HNRNPR, MARK2, PLK1, RBM3, TRMT61A, CAPRIN1,
RPS3A, TFB2M, DDX1, SRPRB, POLR2H, AP2B1, SF3B5, PEG3, MTREX, NOP9, SERBP1, TMEM109, RPL6, EMG1, PCBP1, PTCD3, HNRNPDL, NEDD8, ERI1, SPATS2L, HSPA9, MAP4, AUH, DUS3L, MATR3,
DNAJC9, LSM3, DDX18, SF3B1, IK, SCAF11, FGFBP1, GTF2I, EXOSC5, MAP1S, H4C6, PUS7L, MSH2, CAMK2G, AIMP2, MPLKIP, CSTF2, PRPF31, PRPF3, TSLIG2, MARS1, EIF3D, PPP1R10, HNRNPA0, HNRNPAB,
IGF2BP3, RBM15, HMGB2, FAM120A, IQGAP1, SF3A2, SND1, NOLC1, XRCC5, UBC, RFC5, HNRNPUL1, POP5, USP39, GTF2E2, RBM12, FN1, CELF2, RPS15A, CKAP5, RPL3, HNRNPH3, TARDBP, RPL22, NDUFA7,
NMT1, RPL24, TRIM25, DHX8, TIAL1, DAZAP1, DHX15, CPSF1, DDX46, RPS29, POLR1A, RPS28, SMU1, NUFIP2, ACLY, TP53, SEPTIN9, DTYMK, SNRPA1, CPSF2, LSM1, DDX50, RPS4Y2, HNRNPK, CIRBP,
NONO, RPS6, EIF4G1, GTPBP4, SF3B4, MPG, RPL36A, NFATC2IP, SOX15, H1-5, SRSF4, MCM5, RFC3, XRCC1, G3BP2, UBL4A, EIF4H, GVINP1, RPL7A, MRPS2, CHCHD1, H1-10, RPA1, FUS, MCM4,
LARP4B, CSNK1A1, KIF2A, HEXIM2, SAFB2, FASTKD2, HNRNPA1, TRMT112, FEN1, EXOSC4, RPS12, RRP12, PLEC, G3BP1, HNRNPD, TRIM28, SLIRP, PBXIP1, RPS4X, MRPL53, RPS18, CAMSAP3, MRM1, SSBP1, NSUN2,
TIMM44, EIF4B, NPM1, MCM3, RNMT, THRAP3, RBM22, SRSF2, RASAL3, RPS11, EML4, TRIM29, CCAR1, TOX4, SRSF7, EWSR1, RPS10, SNRNP200, MGME1, TDRD5, IFI16, POLR3E, CPT1A, PABPN1, CWF19L1,
MRPS11, SUPT4H1, NUSAP1, POLR2C, MARCKSL1, EPB41L1, PDF, PUS7, RPL8, POLR3A, SRSF3, ZRANB2, EIF3L, POLD3, C1QBP, RANBP2, SHMT2, PKP3, ZCCHC8, PECR, COLGALT1, AP2A1, ILF3, RECQL, RBMX,
DECR1, DDX56, GUF1, EIF3H, BUD31, VDAC3, SREK1, TRMT6, NDUFA2, SLC25A3, MED1, LSG1, RPS24, HADHA, FUBP1, CPSF7, DHX16, DDX3X, MRPS31, PRPF19, PRKDC, POLR3C, PPIG, RBM19, RPL23A,
DHX9, NUDT21, RPS27, HMGB3, PHF3, PABPC1, EIF3A, RPL17, ZNF787, ZC3H4, MICU1, SYNE1, H1-4, PES1, DDX5, MRPS18B, ALKBH5, ARHGEF2, ATP5PO, HACD3, HNRNPM, CMYA5, STRAP, U2AF1, DARS2,
XAB2, GAR1, MRPS27, YTHDF3, ASCC2, H1-3, RPS23, RTCA, RBM26, SNRPD3, HADHB, MRPL11, CPSF6, MTHFD1, ENO1, EPRS1, RPL15, NOP53, LSM6, CCDC88C, MARK3, TRMT2A, PSPC1, HKDC1, ADD3,
DARS1, COBLL1, GEMIN5, CNBP, PLOD3, PARP1, UHRF1, DIS3, MRPS9, RPL26L1, RPS7, RPP30, SF3B2, SRSF5, NARS2, EIF3I, RPL26, HNRNPH1, HSD17B4, CHTF18, YTHDF1, SMARCC1, LYZ, HTATSF1, CELF1,
LDHA, RTRAF, GAPDH, A1CF, PUS1, PRPF4, LRPPRC, SF3A1, RPL27, DDX3Y, GTPBP10, U2SURP, RPL35, SYMPK, SYNCRIP, TRMT61B, RPL32, DDX42, FXR1, SUMO1, HDLBP, HMGB1, TFPI, POLR1C, EIF2S2,
YARS2, RAVER1, NAA38, PTBP1, EXOSC6, KHDRBS1, RPL38, RPS3, FIP1L1, RPL27A, SNRPB2, LARP4, EPB41, RPL23, ASPH, POLR2B, EIF2S3, IGF2BP2, NOP14, CHD3, RBM42, LSM14A, POLR3D, PPIL4, MSH6,
BUD23
